spermatid differentiation (GO:0048515)
Drosophila melanogaster, FlyEnrichr library GO Biological Process GeneRIF Predicted zscore

Set type: genes predicted for the term from their co-expression with genes already linked to it

Genes (103):
- Acam (Androcam)
- achi (achintya)
- Ack (Activated Cdc42 kinase)
- Acp26Aa (Accessory gland protein 26Aa)
- ana1 (anastral spindle 1)
- ATP7 (ATP7)
- bb8 (big bubble 8)
- bel (belle)
- betaTub85D (beta-Tubulin at 85D)
- capu (cappuccino)
- Cdlc2 (Cytoplasmic dynein light chain 2)
- Cep135 (Centrosomal protein 135kDa)
- CG10298 (uncharacterized protein)
- CG14740 (uncharacterized protein)
- CG33791 (uncharacterized protein)
- chb (chromosome bows)
- cmb (combover)
- cnn (centrosomin)
- Cp110 (Centriolar coiled coil protein 110kDa)
- CSN1a (COP9 signalosome subunit 1a)
- Cul3 (Cullin 3)
- cup (cup)
- CYLD (Cylindromatosis)
- Den1 (Deneddylase 1)
- Drp1 (Dynamin related protein 1)
- Duba (Deubiquitinating enzyme A)
- eIF4E3 (eukaryotic translation initiation factor 4E3)
- endos (endosulfine)
- Erk7 (Extracellularly regulated kinase 7)
- exu (exuperantia)
- fab1 (fab1 kinase)
- Fancm (Fanconi anemia group M helicase)
- garz (gartenzwerg)
- Gem3 (Gemin 3)
- gish (gilgamesh)
- GstS1 (Glutathione S transferase S1)
- hmw (hemingway)
- Hsp60C (Heat shock protein 60C)
- HtrA2 (HTRA2-related serine protease)
- jar (jaguar)
- Kank (kank)
- Kap-alpha1 (karyopherin alpha1)
- kat-60L1 (katanin p60-like 1)
- kermit (kermit)
- Klp59C (Kinesin-like protein at 59C)
- Klp59D (Kinesin-like protein at 59D)
- knon (knotted onions)
- Lasp (lasp)
- Lkb1 (Lkb1 kinase)
- lobo (lost boys)
- loqs (loquacious)
- MCPH1 (Microcephalin)
- mei-S332 (meiotic from via Salaria 332)
- mib2 (mind bomb 2)
- mil (milkah)
- Miro (Mitochondrial Rho)
- ms(3)K81 (male sterile (3) K81)
- Mst77F (Male-specific transcript 77F)
- mtsh (mitoshell)
- mud (mushroom body defect)
- neb (nebbish)
- Ntf-2r (Nuclear transport factor-2-related)
- orb (oo18 RNA-binding protein)
- orb2 (orb2)
- ord (orientation disruptor)
- park (parkin)
- Pcyt2 (Phosphocholine cytidylyltransferase 2)
- Pen (Pendulin)
- Pi4KIIalpha (Phosphatidylinositol 4-kinase II alpha)
- Pkd2 (Polycystic kidney disease 2)
- Prosalpha4T1 (Proteasome alpha4 subunit, Testis-specific 1)
- Prosalpha6T (Proteasome alpha6 subunit, Testis-specific)
- ProtB (Protamine B)
- Prx4 (Peroxiredoxin 4)
- rept (reptin)
- Rhau (RHAU helicase)
- RhoGEF3 (Rho guanine nucleotide exchange factor 3)
- Root (Rootletin)
- Rtf1 (Rtf1)
- Sac1 (Sac1 phosphatase)
- salr (spalt-related)
- Sirt2 (Sirtuin 2)
- Snp (Snipper)
- Srpk79D (Serine-arginine protein kinase at 79D)
- Strip (Striatin interacting protein)
- tant (tantalus)
- tilB (touch insensitive larva B)
- tio (tiptop)
- toc (toucan)
- topi (matotopetli)
- twin (twin)
- Ube3a (Ubiquitin protein ligase E3A)
- Ubi-p63E (Ubiquitin-63E)
- Uch (Ubiquitin carboxy-terminal hydrolase)
- Ucp4C (Uncoupling protein 4C)
- Usp47 (Ubiquitin specific protease 47)
- Usp7 (Ubiquitin-specific protease 7)
- vis (vismay)
- Vps8 (Vacuolar protein sorting 8)
- wash (washout)
- Wee1 (Wee1 kinase)
- YME1L (YME1 like ATPase)
- yuri (yuri gagarin)
